Organism: Caenorhabditis elegans
Source: Alliance of Genome Resources curated wild-type expression

Genes expressed here (17):
- cat-4 (GTP cyclohydrolase 1): (Nematoda Life Stage, in situ reporter) PMID:25808955; (Nematoda Life Stage, in situ reporter) PMID:12135927
- qdpr-1 (Dihydropteridine reductase): (Nematoda Life Stage, in situ reporter) PMID:25808955
- hpo-9 (BTB/POZ domain-containing protein 9): (adult Ce, in situ reporter) PMID:35134179; (larva Ce, in situ reporter) PMID:35134179
- dat-1 (Sodium-dependent dopamine transporter): (Nematoda Life Stage, in situ reporter) PMID:22908044; (Nematoda Life Stage, in situ reporter) PMID:15520385; 1 more
- cat-2 (Biopterin-dependent aromatic amino acid hydroxylase family profile domain-containing protein;Tyrosine 3-monooxygenase): (Nematoda Life Stage, in situ reporter) PMID:29872404
- ast-1 (Transcription factor ast-1): (Nematoda Life Stage, in situ reporter) PMID:23788625; (Nematoda Life Stage, in situ reporter) PMID:19287374
- skn-1 (BZIP domain-containing protein;Protein skinhead-1): (Nematoda Life Stage, immunohistochemistry) PMID:20855423
- ceh-40 (Homeobox protein ceh-40): (Nematoda Life Stage, in situ reporter) PMID:23788625
- cat-1 (Major facilitator superfamily (MFS) profile domain-containing protein): (Nematoda Life Stage, in situ reporter) PMID:12135927
- smf-1 (NRAMP-like transporter smf-1): (Nematoda Life Stage, immunohistochemistry) PMID:19801673
- bas-1 (Aromatic-L-amino-acid decarboxylase): (Nematoda Life Stage, in situ reporter) PMID:24623772
- ceh-43 (Homeobox domain-containing protein;Homeobox protein ceh-43): (Nematoda Life Stage, in situ reporter) PMID:23788625
- trp-4 (Ion transport domain-containing protein): (Nematoda Life Stage, in situ reporter) PMID:16572173
- asic-1 (Degenerin-like protein asic-1): (Nematoda Life Stage, in situ reporter) PMID:24843133; (Nematoda Life Stage, in situ reporter) PMID:19037257
- smf-2 (NRAMP-like transporter smf-2): (Nematoda Life Stage, immunohistochemistry) PMID:19801673
- rnt-1 (Runt-related transcription factor rnt-1): (Nematoda Life Stage, in situ reporter) PMID:31083672
- glit-1 (Neuroligin-like protein glit-1): (adult Ce, in situ reporter) PMID:29346364

Further genes annotated to more specific terms (135):
acc-2, ace-1, acr-5, alr-1, arl-13, arl-6, arrd-17, arrd-4, atat-2, bbs-1, bbs-2, bbs-5, bbs-8, cam-1, ceh-10, ceh-100, ceh-13, ceh-20, ceh-21, ceh-30, ceh-38, ceh-39, ceh-41, ceh-44, ceh-48,
ceh-58, ceh-74, ceh-82, ceh-88, ceh-89, che-13, che-2, che-3, che-7, cle-1, daf-25, daf-7, dmd-3, dop-2, dop-3, dyf-11, dyf-6, eat-20, eat-4, efhc-1, egl-36, egl-43, exc-7, exp-1, F08G12.1,
fax-1, flp-12, flp-14, flp-22, fmi-1, frpr-7, gly-2, gpa-14, gpa-16, gpa-18, hlh-13, hlh-25, ida-1, ins-2, inx-12, inx-3, inx-7, ldb-1, lgc-41, lin-29, lin-39, lin-41, lov-1, mab-20, mab-21,
mab-23, mab-3, mapk-15, mdl-1, mec-6, mir-124, mtm-9, nas-3, ncr-1, nhr-67, nid-1, nlg-1, nmgp-1, nphp-1, nphp-2, npr-6, nsy-7, ocr-2, octr-1, osm-12, osm-5, osm-6, pdf-1, pkc-1, pkd-2,
pnc-1, ptc-3, sax-3, sin-3, snf-3, sng-1, sop-3, srab-12, srb-16, sri-18, srv-27, sulp-2, tba-9, tbb-4, ten-1, tiam-1, trpa-1, tsp-17, ttll-11, tub-1, twk-46, tyra-3, unc-103, unc-115, unc-130,
unc-32, unc-47, unc-53, unc-62, unc-73, unc-9, vab-3, vem-1, zfh-2, ztf-6

Structure: dopaminergic neuron
Neuron that uses dopamine (DA) as a neurotransmitter.
Identifier: WBbt:0006746
Parent terms: is a neuron
Child terms with annotated genes: CEP (70); ADE (61); PDE (73); R5A (27); R7A (26); R9A (29)
